Transcription factor: ASG1 (Asg1p)
Organism: Saccharomyces cerevisiae
Source: TFLink, small- and large-scale evidence

Targets (225):
ABF2, AEP1, AGA2, AGE2, AGP1, ALG9, ANR2, APM1, APP1, ARC35, ARO9, ARP4, ASG1, ASP3-1, ATC1, ATF1, ATG33, ATG41, ATP15, ATP5, BAT2, BBP1, BDP1, BER1, BFR1,
BIK1, BUD17, CDC14, CDC50, CKB2, CLD1, CNA1, COG6, COX4, COX5A, COX8, CRP1, CRR1, DBP5, DBP6, DBR1, DCP1, DDR48, DHR2, DML1, DRN1, DSL1, DSN1, EFM4, ELO1,
ERG20, ERG8, ERG9, ERO1, ERP4, ETT1, FCF1, FLO11, FPR4, FRT1, GCD10, GCR1, GIS2, GLN1, GPN3, GRX5, GYL1, GZF3, HAP5, HAS1, HCR1, HEL2, HIM1, HIR2, HRR25,
HXT2, HXT7, HYP2, ICT1, INP54, IPI3, IRC13, ISR1, KIP1, KXD1, LCL3, LDS2, LEE1, LST7, MAG2, MAK11, MAL13, MCP1, MDL2, MIX14, MKS1, MMF1, MOD5, MRF1, MRP1,
MRT4, MRX11, MSC6, MSS1, NAT1, NDD1, NEJ1, NIP100, NMA1, NOC2, NOC3, NOP13, NPT1, NRG1, NSA1, NUC1, OAF3, ODC1, OM14, ORC3, OXP1, PAP2, PCL5, PDR17, PEP8,
PFK27, PHA2, PHO5, PHO8, PHO89, PIN4, PMP1, PNP1, POG1, POL1, PRE2, PRM4, PSR1, PUS4, PWP1, QCR10, QCR9, RAD23, RBG1, RIM101, RIM21, RKI1, RLP7, RMA1, RNH202,
RPA190, RPC34, RPC37, RPL12B, RPN10, RPN14, RPS22B, RRB1, RRP45, RRP7, RRS1, RRT2, RTP1, RVS161, SAM37, SAS10, SDH3, SDH4, SEC12, SEC63, SEC8, SED5, SEN54, SFH5, SFM1,
SIP5, SKG1, SKM1, SMB1, SOL3, SPG5, SPL2, SPO20, SPP2, SUT2, SVF1, SWI1, SYS1, TAF4, TAH18, TFB2, TFB4, TIF3, TIF34, TIF5, TIM21, TIM50, TIR3, TOS4, TPA1,
TRM1, TRM44, TRM8, TSR4, TY1B-DR6, TY2B-OR2, TYE7, UBC6, UFE1, UME6, URK1, UTP14, VMA11, VPS27, VPS30, VPS54, VPS55, VTC1, WHI2, YCH1, YCK1, YCK3, YTM1, YVH1, ZTA1
